microRNA set: olfactory receptor binding (GO:0031849)
Species: Mus musculus
Database: miEAA, GO Annotations indirect mature

microRNAs (12):
mmu-miR-124-3p, mmu-miR-149-5p, mmu-miR-15a-5p, mmu-miR-17-5p, mmu-miR-181a-5p, mmu-miR-24-3p, mmu-miR-3059-5p, mmu-miR-324-3p, mmu-miR-340-5p, mmu-miR-466f-3p, mmu-miR-467f, mmu-miR-9-5p
